# hypoparathyroidism, familial isolated 1

Organism: Homo sapiens
Source: GenCC gene-disease validity submissions

Genes (1):
- PTH (parathyroid hormone): strong (autosomal dominant, Labcorp Genetics (formerly Invitae)) PMID:2212001 PMID:18056632; strong (autosomal recessive, G2P) PMID:1302009 PMID:2212001; strong (autosomal dominant, PanelApp Australia) PMID:1302009 PMID:2212001; strong (autosomal recessive, PanelApp Australia) PMID:1302009 PMID:2212001

Identifier: MONDO:0007796
